# PPFIA3

Organism: Homo sapiens
Source: Harmonizome dataset NURSA Protein-Protein Interactions
Set type: interacting protein
Association: protein-protein associations by co-occurrence of proteins in complexes recovered using IP-MS
Measurement: protein complex by immuno-precipitation followed by mass spectrometry

protein tyrosine phosphatase, receptor type, f polypeptide (PTPRF), interacting protein (liprin), alpha 3. The protein encoded by this gene is a member of the LAR protein-tyrosine phosphatase-interacting protein (liprin) family. Liprins interact with members of LAR family of transmembrane protein tyrosine phosphatases, which are known to be important for axon guidance and mammary gland development. Liprin family protein has been shown to localize phosphatase LAR to cell focal adhesions and may be involved in the molecular organization of presynaptic active zones. [provided by RefSeq, Jul 2008] (NCBI Entrez Gene Database, 8541)

Genes (1):
PPFIA1

Link: http://www.ncbi.nlm.nih.gov/gene/8541
